Set: regulation of protein glycosylation (GO:0060049)
Species: Drosophila melanogaster
Database: FlyEnrichr library GO Biological Process GeneRIF
Set type: genes linked to the term through PubMed papers that mention both

Genes (18):
192347, Abd-B, Abl, C1GalTA, Cog7, Fas2, fng, foxo, Gale, Mgat1, mmy, N, nac, Rab1, sau, senju, Tl, wg
